Organism: Homo sapiens
Source: Enrichr library DisGeNET
Set type: genes associated with a disease
Resource: https://www.disgenet.org

Genes (14):
ARL4D, PIK3R1, HYOU1, BECN1, TLR4, POU5F1, PPP1R15A, AGER, FNDC1, RPS3, ABCG2, MOK, ADM, RASD1

Gene set: Transient ischemia
